adenylate cyclase-activating dopamine receptor signaling pathway
Drosophila melanogaster, Gene Ontology annotations

An adenylate cyclase-activating G protein-coupled receptor signaling pathway initiated by dopamine binding to its receptor, and ending with the regulation of a downstream cellular process.

Identifier: GO:0007191
Synonyms: dopamine receptor, adenylate cyclase activating pathway; dopamine receptor, adenylyl cyclase activating pathway
Parent terms: is a adenylate cyclase-activating G protein-coupled receptor signaling pathway; is a G protein-coupled dopamine receptor signaling pathway
Aspect: biological process
Evidence codes: IBA biological aspect of ancestor; IDA direct assay

Genes annotated directly (4):
- Galphaf (G protein alpha subunit f): involved in, IBA
- Galphas (G protein alpha subunit s): involved in, IBA
- Dop1R1 (Dopamine 1-like receptor 1): involved in, IDA PMID:7953290
- Dop1R2 (Dopamine 1-like receptor 2): involved in, IDA PMID:8656286
